microRNA set: PAFAH1B3
Species: Homo sapiens
Database: miEAA, miRTarBase mature

microRNAs (3):
hsa-let-7b-5p hsa-miR-1-3p hsa-miR-23a-3p
